Disease: Charcot-Marie-Tooth disease type 4B1
Species: Homo sapiens
Database: GenCC gene-disease validity submissions
Identifier: MONDO:0011066

Genes (1):
- MTMR2 (myotubularin related protein 2): strong (autosomal recessive, Ambry Genetics); strong (autosomal recessive, Labcorp Genetics (formerly Invitae)) PMID:8817345 PMID:10802647; supportive (autosomal recessive, Orphanet) PMID:20301641; strong (autosomal recessive, PanelApp Australia) PMID:10802647 PMID:16249189
